Organism: Homo sapiens
Source: miEAA, GO Annotations mature

microRNAs (1):
- hsa-miR-214-3p

microRNA set: negative regulation of actin filament polymerization (GO:0030837)
